GO term: aerobic electron transport chain
Species: Homo sapiens
Database: Gene Ontology annotations
Description: A process in which a series of electron carriers operate together to transfer electrons from donors such as NADH and FADH2 to oxygen to generate a transmembrane electrochemical gradient.
Identifier: GO:0019646
Parent terms: is a aerobic respiration; is a respiratory electron transport chain; part of oxidative phosphorylation
Child terms with annotated genes: mitochondrial electron transport, NADH to ubiquinone (44); mitochondrial electron transport, succinate to ubiquinone (5); mitochondrial electron transport, ubiquinol to cytochrome c (14); mitochondrial electron transport, cytochrome c to oxygen (22)
Aspect: biological process
Evidence codes: IEA electronic annotation; IMP mutant phenotype

Genes annotated directly (2):
- SLC25A51 (solute carrier family 25 member 51): acts upstream of, IMP PMID:33262325 | involved in, IMP PMID:33087354
- MT-CO3 (mitochondrially encoded cytochrome c oxidase III): involved in, IEA

Further genes annotated to more specific terms (82):
COX4I1, UQCR10, COX6A2, NDUFA8, NDUFV2, NDUFB7, NDUFB3, NDUFV3, NDUFS2, NDUFA1, NDUFA10, COX7C, UQCC3, NDUFC2, NDUFA3, MT-ND1, UQCRC1, COX7B, NDUFB1, COX8A, NDUFB6, UQCRH, NDUFB5, NDUFS4, NDUFB9,
UQCR11, NDUFB2, SDHC, MT-CYB, NDUFB10, NDUFAB1, COX7A2L, COX5A, UQCRQ, UQCRC2, NDUFS3, SDHB, NDUFAF1, SDHAF2, MT-ND3, COX7B2, NDUFA6, MT-ND4L, NDUFA5, NDUFS5, NDUFS8, CYCS, MT-ND5, SDHA, COX6C,
NDUFS7, COX8C, MT-ND6, MT-CO2, COX7A1, SDHD, NDUFA2, COXFA4, UQCRFS1P1, NDUFC1, NDUFC2-KCTD14, NDUFV1, COX6A1, NDUFB4, MT-CO1, UQCRB, NDUFB8, MT-ND4, NDUFA11, COX6B1, COX7A2, NDUFA9, CYC1, NDUFA7, COX4I2,
COX7A2P2, UQCRFS1, NDUFS1, NDUFS6, COX5B, UQCRHL, MT-ND2
